Disease: L-2-hydroxyglutaric aciduria
Species: Homo sapiens
Database: Rat Genome Database disease ontology annotations
Description: An 2-hydroxyglutaric aciduria that involves damage to cerebellum affecting movement coordination resulting in problems with balance and muscle coordination (ataxia).
Identifier: DOID:0050574
Synonyms: L2HGA; L2HGDH-RELATED CONDITION; L-2-hydroxyglutaric acidemia; L-2-hydroxyglutaricacidemia
Parent terms: is a 2-hydroxyglutaric aciduria; is a cerebellar disease
Evidence codes: IAGP association of genotype and phenotype; ISS sequence or structural similarity

Genes annotated directly (1):
- L2HGDH (L-2-hydroxyglutarate dehydrogenase): IAGP from ClinVar; IAGP from OMIM; IAGP from ClinVar PMID:15385440; 15 more
